Organism: Homo sapiens
Source: Gene Ontology annotations
Aspect: biological process
Evidence codes: IDA direct assay; ISS sequence or structural similarity

Genes annotated directly (1):
- HTR4 (5-hydroxytryptamine receptor 4): involved in, IDA PMID:33481771; ISS

GO term: large intestinal transit
Migration of ingested material along the length of the large intestine.
Identifier: GO:0120056
Synonyms: colon transit; colonic transit; large bowel transit; large intestine transit
Parent terms: is a intestinal motility
